# phagocytosis, engulfment

Organism: Drosophila melanogaster
Source: Gene Ontology annotations
Aspect: biological process
Evidence codes: IBA biological aspect of ancestor; IDA direct assay; IEA electronic annotation; IMP mutant phenotype

The internalization of bacteria, immune complexes and other particulate matter or of an apoptotic cell by phagocytosis, including the membrane and cytoskeletal processes required, which involves one of three mechanisms: zippering of pseudopods around a target via repeated receptor-ligand interactions, sinking of the target directly into plasma membrane of the phagocytosing cell, or induced uptake via an enhanced membrane ruffling of the phagocytosing cell similar to macropinocytosis.

Genes annotated directly (9):
- Vamp7 (Vesicle-associated membrane protein 7): involved in, IBA
- drpr (draper): involved in, IMP PMID:22426252; IMP PMID:24361692
- EcR (Ecdysone receptor): involved in, IMP PMID:24361692
- psidin (phagocyte signaling impaired): involved in, IMP PMID:17208189
- Rac1 (Rac1): involved in, IDA PMID:16061696; IEA
- Rac2 (Rac2): involved in, IDA PMID:16061696; IEA
- Crk (Crk oncogene): involved in, IMP PMID:24361692
- csw (corkscrew): involved in, IMP PMID:22426252
- NimC4 (Nimrod C4): involved in, IMP PMID:23754750

Further genes annotated to more specific terms (8):
hep, egr, Mekk1, CG18635, bsk, CG32579, crq, Rab35

Identifier: GO:0006911
Parent terms: is a plasma membrane invagination; part of phagocytosis
Child terms with annotated genes: engulfment of apoptotic cell (9); cytoskeletal rearrangement involved in phagocytosis, engulfment (1)
